Organism: Homo sapiens
Source: LncTarD

Positively regulated targets (4):
- PTTG1 (PTTG1 regulator of sister chromatid separation, securin): Cervical cancer, cell metastasis(+);cell growth(+); Prostate cancer, ceRNA(miR-146a-3p), cancer progression(+); PMID 30853662, 33743960
- CCND1 (cyclin D1): Hepatocellular carcinoma, ceRNA(miR-383), cell proliferation(+);cell invasion(+);cell migration(+);apoptosis process(-);tumor growth(+);OI3K/AKT signaling pathway(+); PMID 31340767
- SNAI1 (snail family transcriptional repressor 1): Cervical cancer, cell metastasis(+);cell growth(+); PMID 30853662
- PARP2 (poly(ADP-ribose) polymerase 2): Hepatocellular carcinoma, ceRNA(miR-383), cell proliferation(+);cell invasion(+);cell migration(+);apoptosis process(-);tumor growth(+);OI3K/AKT signaling pathway(+); PMID 31340767

Negatively regulated targets (1):
- E-cadherin: Cervical cancer, cell metastasis(+);cell growth(+); PMID 30853662

Regulator (lncRNA or gene): PTTG3P (pituitary tumor-transforming 3, pseudogene)
